Organism: Homo sapiens
Source: Human Phenotype Ontology gene annotations

Genes with this phenotype in their diseases (28):
- TP63 (tumor protein p63): ankyloblepharon-ectodermal defects-cleft lip/palate syndrome (OMIM:106260)
- NECTIN4 (nectin cell adhesion molecule 4): ectodermal dysplasia-syndactyly syndrome 1 (OMIM:613573)
- KRT81 (keratin 81): Monilethrix (ORPHA:573, very frequent)
- SEL1L (SEL1L adaptor subunit of SYVN1 ubiquitin ligase): neurodevelopmental disorder with hypotonia, poor growth, dysmorphic facies, and agammaglobulinemia (OMIM:621068, 1/4)
- BLM (BLM RecQ like helicase): Bloom syndrome (ORPHA:125, occasional)
- ZMPSTE24 (zinc metallopeptidase STE24): Hutchinson-Gilford progeria syndrome (ORPHA:740, frequent)
- HRAS (HRas proto-oncogene, GTPase): Phakomatosis pigmentokeratotica (ORPHA:2874, very rare)
- LAMB3 (laminin subunit beta 3): junctional epidermolysis bullosa, non-Herlitz type (OMIM:226650, 3/3)
- KRT83 (keratin 83): Monilethrix (ORPHA:573, very frequent)
- EBP (EBP cholestenol delta-isomerase): X-linked chondrodysplasia punctata 2 (OMIM:302960, 7/8); X-linked dominant chondrodysplasia punctata (ORPHA:35173, occasional)
- AIRE (autoimmune regulator): autoimmune polyendocrine syndrome type 1 (OMIM:240300, 1/4)
- ASL (argininosuccinate lyase): Argininosuccinic aciduria (ORPHA:23, occasional)
- KDM5C (lysine demethylase 5C): intellectual developmental disorder, X-linked, syndromic, Claes-Jensen type (OMIM:300534, 1/20); KDM5C-related syndromic X-linked intellectual disability (ORPHA:85279, very frequent)
- DSG4 (desmoglein 4): Monilethrix (ORPHA:573, very frequent)
- TRAC (T cell receptor alpha constant): TCR-alpha-beta-positive T-cell deficiency (OMIM:615387, 1/2)
- TGM3 (transglutaminase 3): Uncombable hair syndrome (ORPHA:1410, occasional)
- KCTD1 (potassium channel tetramerization domain containing 1): scalp-ear-nipple syndrome (OMIM:181270, 1/12)
- ECM1 (extracellular matrix protein 1): lipoid proteinosis (OMIM:247100)
- PADI3 (peptidyl arginine deiminase 3): Uncombable hair syndrome (ORPHA:1410, occasional)
- ADAM17 (ADAM metallopeptidase domain 17): hypotrichosis 16 (OMIM:621490)
- COL17A1 (collagen type XVII alpha 1 chain): junctional epidermolysis bullosa, non-Herlitz type (OMIM:226650, 3/3)
- HR (HR lysine demethylase and nuclear receptor corepressor): Alopecia universalis (ORPHA:701, very frequent)
- LMNA (lamin A/C): Hutchinson-Gilford progeria syndrome (ORPHA:740, frequent)
- PORCN (porcupine O-acyltransferase): focal dermal hypoplasia (OMIM:305600); Focal dermal hypoplasia (ORPHA:2092, frequent)
- IL2RA (interleukin 2 receptor subunit alpha): immunodeficiency due to CD25 deficiency (OMIM:606367, 1/1)
- EXOSC2 (exosome component 2): retinitis pigmentosa-hearing loss-premature aging-short stature-facial dysmorphism syndrome (OMIM:617763, 1/3)
- KRT86 (keratin 86): Monilethrix (ORPHA:573, very frequent)
- TRA2B (transformer 2 beta homolog): Ramond-Elliott neurodevelopmental syndrome (OMIM:621421, 1/1)

Further genes annotated to more specific terms (2):
- ITGB4 (integrin subunit beta 4)
- IKBKG (inhibitor of nuclear factor kappa B kinase regulatory subunit gamma)

Phenotype: Patchy alopecia
Transient, non-scarring hair loss and preservation of the hair follicle located in in well-defined patches.
Identifier: HP:0002232
Synonyms: Alopecia areata; Patchy baldness
Parent terms: is a Alopecia; is a Acquired abnormal hair pattern
Child terms with annotated genes: Atrophic, patchy alopecia (3)
